goblet cell, small intestine
Homo sapiens, Human Reference Atlas ASCT+B tables

Located in: Epithelium
Organ: small intestine
References: DOI: 10.1016/j.celrep.2021.108819

Gene markers (4):
CLCA4, ITLN1, MUC2, SLC26A2
